Organism: Homo sapiens
Source: Enrichr library DSigDB
Set type: genes related to a drug: targets, kinase assay hits, perturbation signatures and literature links
Resource: http://tanlab.ucdenver.edu/DSigDB/DSigDBv1.0/

Genes (13):
- CYP19A1 (cytochrome P450 family 19 subfamily A member 1)
- CDK1 (cyclin dependent kinase 1)
- TP53 (tumor protein p53)
- CYP2C9 (cytochrome P450 family 2 subfamily C member 9)
- CYP1A2 (cytochrome P450 family 1 subfamily A member 2)
- CYP3A4 (cytochrome P450 family 3 subfamily A member 4)
- KCNH2 (potassium voltage-gated channel subfamily H member 2)
- AR (androgen receptor)
- CFL1 (cofilin 1)
- PPARA (peroxisome proliferator activated receptor alpha)
- ESR1 (estrogen receptor 1)
- CYP2C19 (cytochrome P450 family 2 subfamily C member 19)
- JUN (Jun proto-oncogene, AP-1 transcription factor subunit)

Set: fenofibrate TTD 00008002
